DMPK messenger RNA (DMPK mRNA)
Therapeutic Target Database, clinical trial target

Gene: DMPK
Synonyms: Myotonin-protein kinase (mRNA); Myotonic dystrophy protein kinase (mRNA); MT-PK (mRNA); MDPK (mRNA); DMPK (mRNA); DMK (mRNA); DM1PK (mRNA); DM1 protein kinase (mRNA); DM-kinase (mRNA)
Class: mRNA target
EC number: EC 2.7.11.1
Function: May play a role in myocyte differentiation and survival by regulating the integrity of the nuclear envelope and the expression of muscle-specific genes. May also phosphorylate PPP1R12A and inhibit the myosin phosphatase activity to regulate myosin phosphorylation. Also critical to the modulation of cardiac contractility and to the maintenance of proper cardiac conduction activity probably through the regulation of cellular calcium homeostasis. Phosphorylates PLN, a regulator of calcium pumps and may regulate sarcoplasmic reticulum calcium uptake in myocytes. May also phosphorylate FXYD1/PLM which is able to induce chloride currents. May also play a role in synaptic plasticity. Non-receptor serine/threonine protein kinase which is necessary for the maintenance of skeletal muscle structure and function.

Drugs by highest clinical status
Phase 1/2: ISIS-DMPK
Investigative: PRO-135; 2-MOE phosphorothioate gapmers; RKI-1447 (inhibitor)
